Organism: Homo sapiens
Source: Harmonizome dataset HMDB Metabolites of Enzymes
Set type: metabolite
Association: protein-metabolite associations by manual literature curation
Measurement: association by literature curation

Genes (9):
- ABCB11 (ATP binding cassette subfamily B member 11)
- ABCC3 (ATP binding cassette subfamily C member 3)
- FABP6 (fatty acid binding protein 6)
- SLC10A1 (solute carrier family 10 member 1)
- SLC10A2 (solute carrier family 10 member 2)
- SLCO1A2 (solute carrier organic anion transporter family member 1A2)
- SLCO1B1 (solute carrier organic anion transporter family member 1B1)
- SLCO1B3 (solute carrier organic anion transporter family member 1B3)
- SLCO4A1 (solute carrier organic anion transporter family member 4A1)

Gene set: Alpha-Muricholic acid
A bile acid that has formula C24H40O5. (Chemical Entities of Biological Interest Ontology, CHEBI_81243)
Link: http://www.hmdb.ca/metabolites/HMDB00506
